microRNA set: TXN2
Species: Homo sapiens
Database: miEAA, NPInter mature

microRNAs (9):
- hsa-miR-149-3p
- hsa-miR-153-3p
- hsa-miR-186-3p
- hsa-miR-30c-1-3p
- hsa-miR-30c-2-3p
- hsa-miR-3173-3p
- hsa-miR-3192-5p
- hsa-miR-425-5p
- hsa-miR-877-3p
